# SOX12 (SRY-box transcription factor 12)

Organism: Homo sapiens
Source: ChEA3 tissue library, upper GI
Content: genes co-expressed with the factor in samples of this tissue

Co-expressed genes (300):
SLC4A3 IAPP ANKRD26P3 RP11-364B14.3 ACTL6B RP6-159A1.2 GAD1 GAPDHP64 RP11-366L18.1 CATSPERQ FIP1L1 ECD VPS29 SLC10A4 MPP3 KCNA3 WEE1 TOMM20L MUC12 SNRPGP15 TMEM8B TCF24 ZSWIM5 FRG1EP RP11-766F14.2
TEX10 RP11-163O19.16 ZNF815P NDUFS3 TTC9B EXOSC3 RP6-218J18.2 TMEM255A C12orf76 ZNF232 FNIP2 PARD6A PCDHA12 AP000705.8 GPR62 RP11-133K1.1 ASZ1 TCEAL7 RPSAP70 ZFP82 ANGPT4 GEMIN8 MCPH1 MTCO1P15 CMC1
RPL23AP85 CLMP PNMA1 HOXB5 PFKM RPLP0P2 CFAP20 UTP3 RPL15 MCMDC2 UTP11 IFNW1 TLE2 RP11-29H23.5 ZFYVE19 RIMS3 NKAIN3 JADE1 BTNL2 MLC1 MROH8 AC009961.2 RPS20P14 UBE3AP2 KCNQ5
RPL7 PRTG CASQ1 LANCL2 RPL34P31 FIGNL1 MEIS3 AGBL5 DIABLO DYNC2LI1 TMSB10 RPL23AP19 RPS6KL1 RBMS2 RP11-234A1.1 TDRD12 ANKMY1 BTN2A3P DNAH2 LGALS14 RNF150 EEF1B2P7 ZPLD1 MTF2 RP11-512F24.1
IGDCC3 SYT5 ADAMTSL5 YPEL5P2 TCF7L2 EPS15L1 TBC1D3I ZRANB3 RP11-114G11.3 MTND1P22 SPACA1 RP11-333E13.2 TCEAL5 FADS1 RP11-747I9.1 NMNAT2 SNAPC1 HDAC2 GOLGA8J DCAF4 RNMT NTN5 TOGARAM1 GFRA2 GLULP5
ATG12 CTD-2015H6.2 TCF25 SYT1 GALT ZNF428 ARGFX FAM209A CTD-2533K21.1 NKIRAS1 FRZB MRPS14 EEF1E1 RILP CENATAC RP11-47G4.1 RP3-522D1.2 TEKT2 CACYBP PPIL3 ANKRD20A19P BTF3P7 TRIM60 ZNF781 FAM86GP
UNC5C PRH1-PRR4 ADAMTS2 GRM4 LAMTOR5P1 KLHL27 SLC35H1 RP1-296G17.3 RP11-139K1.2 UBE2E2 FRG1DP FNDC5 MKKS PCDHA1 MRPL22 RPL27A LRRC37A16P AACSP1 RP11-1070B7.3 RPL23AP59 NREP MORF4L1 GNPAT RPS7P15 TMEM9B
FAM114A2 CXXC4 XKR4 DPH7 DALRD3 RNF146 RP4-728D4.3 MAPK7 MCRS1 NDE1P2 MASP2 PSMC2 YTHDF2P1 POU5F1B NR2F1 NDUFA9P1 SOX5 ZC3H11A RBM39 BMI1 WDR55 IDH3B ARMC1 DGCR6 SNRPCP13
SRPK3 SOX4 PIK3CD ITGA11 MAGEH1 RP11-275I14.2 ADGRG4 SLC35B3 ZNF962P LENG9 ADGRL1 UBIAD1 ZNF660 B3GNT9 PACRGL CRYZL1 RPS23P1 CNTN4 URI1 SS18L1 RDH14 RCE1 COPG2 RP3-403A15.1 AC005189.6
MED30 CABP7 U40455.1 RPL14 PRICKLE3 EEF1A1P30 TMED11P TMEM208 HSDL1 ZNF248 DHFR2 SPIRE2 COL26A1 DDAH2 RP11-385J1.3 CEP170 FKBP9 IVD TESK2 ZNF547 NOP56P2 ASB6 ZNF134 RP11-254G11.1 LRRD1
CRACD AC002366.3 ARSB NDUFAF1 THYN1 RP11-570G20.1 APC2 RPS4XP4 BEX3 FUZ PLD3 VIM DNAJC12 ZNF507 SOD1 AC004980.9 MKRN2 GET3 NFIB PDF CDK14 SOHLH2 LY6G6E CELA2A P2RY11
C17orf58 WDCP GTF2H2 ZNF99 NDUFB6 GLDN JKAMP WBP2NL LRRC17 SNX2 RAB40C RPL12P38 HSPA12B GNA12 HSD17B11 WDR83 PHB1P19 TPT1P5 RPS25 RPLP0P6 AC110926.4 FRMPD1 CGGBP1 EED KANSL2
